# BBC3 (BCL2 binding component 3)

Organism: Homo sapiens
Source: RegNetwork

Targets (2):
TP53 TP53AIP1
